Organism: Homo sapiens
Source: Human Reference Atlas ASCT+B tables
Organ: allen brain
References: Siletti, Kimberly et al. 2022. "Transcriptomic diversity of cell types across the adult human brain." bioRxiv. https://doi.org/10.1101/2022.10.12.511898; https://doi.org/10.1101/2022.10.12.511898

Gene markers (3):
- IL15 (interleukin 15)
- CDH24 (cadherin 24)
- ERG (ETS transcription factor ERG)

Cell type: DLCT6b_98, allen brain
Located in: gray matter of forebrain
